Primary immune deficiency disorder
Homo sapiens, DisGeNET, all sources

UMLS: C0398686
Class: Disease or Syndrome

Score 0.3 or more (1):
TCF3

Score 0.1 to 0.3 (3):
- RAG1 (recombination activating 1)
- RAG2 (recombination activating 2)
- RIPK1 (receptor interacting serine/threonine kinase 1)

Score below 0.1, mostly text-mined (89):
CD40LG, PIK3CD, ADA, WAS, BTK, DOCK8, CARD11, XIAP, IFNG, IFNGR1, JAK3, MSN, MST1, PHEX, PIK3CA, PIK3CB, PIK3CG, STAT3, TYK2, IKBKG, IL18R1, EBI3, IKZF1, SEC14L2, IL21R,
CARD9, ATM, CD19, CD28, CD70, COL17A1, CSF3, DECR1, FLNB, FLT4, GATA2, GH1, HLA-C, IRF8, IFNGR2, IKBKB, IL1A, IL1B, IL2RG, IL7R, IL10RA, IL17A, JAK1, LAD1, SH2D1A,
MEFV, NBN, NFKB2, NME1, PGM3, PIK3R1, POLD1, PRKDC, SOAT1, STXBP2, TFRC, TPP2, CXCR4, USO1, STX11, MAP3K14, PKD2L1, MTA2, TAOK2, MAP4K4, NXF1, NFAT5, CORO1A, ACAD8, DESI1,
LAMTOR2, SETD2, ICOS, IL22, FOXP3, IRAK4, NBAS, MRTFA, IL21, BACH2, MYSM1, CARMIL2, SLC35G1, UNC13D
